Disease: Scab
Species: Homo sapiens
Database: DisGeNET, all sources
UMLS: C0205204
Class: Acquired Abnormality

Score below 0.1, mostly text-mined (24):
- ACTB (actin beta)
- POTEF (POTE ankyrin domain family member F)
- AMBN (ameloblastin)
- BCR (BCR activator of RhoGEF and GTPase)
- CHN1 (chimerin 1)
- DNASE1 (deoxyribonuclease 1)
- ESR1 (estrogen receptor 1)
- MTOR (mechanistic target of rapamycin kinase)
- IFNG (interferon gamma)
- IL13 (interleukin 13)
- CXCL10 (C-X-C motif chemokine ligand 10)
- LHB (luteinizing hormone subunit beta)
- CCL2 (C-C motif chemokine ligand 2)
- TNF (tumor necrosis factor)
- VGF (VGF nerve growth factor inducible)
- NR4A3 (nuclear receptor subfamily 4 group A member 3)
- HSD17B6 (hydroxysteroid 17-beta dehydrogenase 6)
- KLRK1 (killer cell lectin like receptor K1)
- FLVCR1 (FLVCR choline and heme transporter 1)
- PAM16 (presequence translocase associated motor 16)
- NBEAL1 (neurobeachin like 1)
- VEPH1 (ventricular zone expressed PH domain containing 1)
- RHNO1 (RAD9-HUS1-RAD1 interacting nuclear orphan 1)
- KLRC4-KLRK1 (KLRC4-KLRK1 readthrough)
